histone H4 reader activity
Danio rerio, Gene Ontology annotations

A histone reader that specifically binds either to an unmodified histone H4 or a form modified by a post-translational modification on a specific residue. The most common PTMs on histones are methylation, acetylation and phosphorylation.

Identifier: GO:0140008
Parent terms: is a histone reader activity
Child terms with annotated genes: histone H4K20me2 reader activity (1)
Aspect: molecular function
Evidence codes: IBA biological aspect of ancestor

Genes annotated directly (1):
- tdrd3 (tudor domain containing 3): enables, IBA

Further genes annotated to more specific terms (1):
- tp53bp1 (tumor protein p53 binding protein, 1)
